# positive regulation of immunoglobulin production in mucosal tissue

Organism: Macaca mulatta
Source: Gene Ontology annotations
Aspect: biological process
Evidence codes: IEA electronic annotation

Any process that activates or increases the frequency, rate or extent of immunoglobulin production in mucosal tissue.

Genes annotated directly (1):
- IL40 (interleukin 40): involved in, IEA

Identifier: GO:2000558
Synonyms: positive regulation of antibody production in mucosal tissue
Parent terms: is a positive regulation of immunoglobulin production; is a positive regulation of immunoglobulin mediated immune response; is a regulation of immunoglobulin production in mucosal tissue
Regulates: positively regulates immunoglobulin production in mucosal tissue
